# Cone-shaped metacarpal epiphyses

Organism: Homo sapiens
Source: Human Phenotype Ontology gene annotations

A cone-shaped appearance of the epiphyses of the metacarpal bones, producing a 'ball-in-a-socket' appearance. This epiphyses are located at the distal ends of the metacarpal bones.

Genes with this phenotype in their diseases (5):
- BGN (biglycan): X-linked spondyloepimetaphyseal dysplasia (OMIM:300106)
- GPX4 (glutathione peroxidase 4): spondylometaphyseal dysplasia, Sedaghatian type (OMIM:250220)
- IHH (Indian hedgehog signaling molecule): acrocapitofemoral dysplasia (OMIM:607778); Acrocapitofemoral dysplasia (ORPHA:63446, frequent)
- PDE4D (phosphodiesterase 4D): Acrodysostosis (ORPHA:950, frequent)
- PRKAR1A (protein kinase cAMP-dependent type I regulatory subunit alpha): Acrodysostosis (ORPHA:950, frequent)

Identifier: HP:0006059
Synonyms: Cone-shaped end part of long bone
Parent terms: is a Abnormal metacarpal epiphysis morphology; is a Cone-shaped epiphysis
Child terms with annotated genes: Cone-shaped epiphysis of the 1st metacarpal (1)
